Organism: Mus musculus
Source: Rat Genome Database disease ontology annotations
Further genes annotated only to more specific terms: 3311
Evidence codes: EXP inferred from experiment; IMP mutant phenotype; ISO sequence orthology

Genes annotated directly (14):
- C9orf72 (C9orf72, member of C9orf72-SMCR8 complex): ISO from CTD PMID:33661518
- Col2a1 (collagen, type II, alpha 1): ISO PMID:19430638
- F2 (coagulation factor II): ISO PMID:15077257
- Il18 (interleukin 18): susceptibility, ISO PMID:16273766
- Il1b (interleukin 1 beta): ISO PMID:26654556
- Mthfr (methylenetetrahydrofolate reductase): susceptibility, ISO PMID:16299146
- Nat2 (N-acetyltransferase 2 (arylamine N-acetyltransferase)): IMP PMID:17487534
- Pomc (pro-opiomelanocortin-alpha): ISO from CTD PMID:4340068
- Rpgrip1l (Rpgrip1-like): ISO from CTD PMID:17558407
- Scd1 (stearoyl-Coenzyme A desaturase 1): EXP from CTD PMID:21661758
- Tlr2 (toll-like receptor 2): ISO PMID:16146574
- Tlr3 (toll-like receptor 3): ISO PMID:16146574
- Tlr4 (toll-like receptor 4): ISO PMID:16146574
- Tnf (tumor necrosis factor): disease progression, ISO PMID:12186498

Disease: eye disease
An eye and adnexa disease that is located in the eye.
Identifier: DOID:5614
Synonyms: eye diseases; eye disorder
Parent terms: is a sensory system disease
Child terms with annotated genes: Cogan syndrome (2); agenesis of corpus callosum, cardiac, ocular, and genital syndrome (1); corneal disease (232); leprosy (35); amblyopia (48); microphthalmia (116); lens disease (250); scleral disease (3); globe disease (7); ocular motility disease (600); visual pathway disease (175); lacrimal apparatus disease (120); blindness (98); Marfan syndrome (98); glaucoma (186); optic nerve disease (489); pupil disease (24); uveal disease (1021); conjunctival disease (70); eyelid disease (301); retinal disease (860); ocular hypotension (1); fundus dystrophy (428); Vision Disorders (306); eye adnexa disease (160); Eye Manifestations (11); Ocular Neovascularization (68); Hereditary Eye Diseases (619); NEURODEVELOPMENTAL, JAW, EYE, AND DIGITAL SYNDROME (1); Asthenopia (1); NEURODEVELOPMENTAL DISORDER WITH VISUAL DEFECTS AND BRAIN ANOMALIES (2); Eye Neoplasms (826); Neuromuscular Oculoauditory Syndrome (2); Eye Hemorrhage (7); Eye Injuries (12); MORM Syndrome (1); Encephalocraniocutaneous Lipomatosis (1); Cerebellar, Ocular, Craniofacial, and Genital Syndrome (1); Eye Infections (60); Eye Abnormalities (374); ocular hypertension (202); orbital disease (160); scotoma (6); vitreous disease (30); toxocariasis (3); eye degenerative disease (577); refractive error (925)
